# small ribosomal subunit

Organism: Candidozyma auris
Source: Gene Ontology annotations
Aspect: cellular component
Evidence codes: IEA electronic annotation

The smaller of the two subunits of a ribosome.

Genes annotated directly: part of, IEA (22):
- B9J08_000107
- B9J08_000203
- B9J08_000699
- B9J08_001822
- B9J08_001974
- B9J08_003677
- B9J08_003755
- B9J08_004067
- B9J08_004238
- B9J08_004990
- B9J08_005324
- B9J08_005362
- CJI97_000112
- CJI97_000206
- CJI97_002159
- CJI97_002483
- CJI97_003752
- CJI97_003829
- CJI97_004135
- CJI97_004303
- CJI97_005073
- CJI97_005407

Further genes annotated to more specific terms (1):
- CJI97_004249

Identifier: GO:0015935
Synonyms: ribosomal small subunit
Parent terms: is a ribosomal subunit
Child terms with annotated genes: organellar small ribosomal subunit (1)
